regulation of neurotransmitter receptor transport, endosome to postsynaptic membrane
Homo sapiens, Gene Ontology annotations

Any process that modulates the frequency, rate or extent of the directed movement of neurotransmitter receptor from the postsynaptic endosome to the postsynaptic membrane in transport vesicles.

Identifier: GO:0099152
Parent terms: is a regulation of biological quality; is a regulation of protein localization to synapse; is a regulation of receptor localization to synapse; is a regulation of endosome to plasma membrane protein transport
Regulates: regulates neurotransmitter receptor transport, endosome to postsynaptic membrane
Aspect: biological process
Evidence codes: IBA biological aspect of ancestor; IEA electronic annotation

Genes annotated directly (2):
- ARHGAP44 (Rho GTPase activating protein 44): involved in, IEA
- GRIPAP1 (GRIP1 associated protein 1): involved in, IBA; IEA
